GO term: regulation of Fc receptor mediated stimulatory signaling pathway
Species: Xenopus tropicalis
Database: Gene Ontology annotations
Description: Any process that modulates the rate, frequency or extent of the Fc receptor mediated stimulatory signaling pathway..
Identifier: GO:0060368
Synonyms: regulation of Fc receptor mediated stimulatory signalling pathway
Parent terms: is a regulation of signal transduction; is a regulation of immune response
Regulates: regulates Fc receptor mediated stimulatory signaling pathway
Child terms with annotated genes: positive regulation of Fc receptor mediated stimulatory signaling pathway (1)
Aspect: biological process
Evidence codes: IBA biological aspect of ancestor

Genes annotated directly (1):
- csk (C-terminal Src kinase): involved in, IBA

Further genes annotated to more specific terms (1):
- cd226 (CD226 molecule)
